Organism: Danio rerio
Source: Gene Ontology annotations
Aspect: molecular function
Evidence codes: IBA biological aspect of ancestor

Genes annotated directly: enables, IBA (4):
pdlim7, pdlim2, pdlim3b, pkd2l1

GO term: muscle alpha-actinin binding
Binding to muscle isoforms of actinin. Muscle alpha-actinin isoforms are found in skeletal and cardiac muscle and are localized to the Z-disc.
Identifier: GO:0051371
Parent terms: is a alpha-actinin binding
